Organism: Drosophila melanogaster
Source: FlyEnrichr library GO Biological Process GeneRIF
Set type: genes linked to the term through PubMed papers that mention both

Genes (15):
cup, Pat1, vas, Khc, Ced-12, sqd, baz, msk, 39019, Rap1, Chc, BicD, grk, cno, sktl

Gene set: establishment of RNA localization (GO:0051236)
